Organism: Homo sapiens
Source: miEAA, GO Annotations indirect mature

microRNAs (11):
hsa-miR-19a-3p, hsa-miR-26b-5p, hsa-miR-105-5p, hsa-miR-335-5p, hsa-miR-154-5p, hsa-miR-23a-5p, hsa-miR-101-5p, hsa-miR-146a-5p, hsa-miR-19b-3p, hsa-miR-106b-5p, hsa-miR-143-3p

microRNA set: Toll-like receptor 1-Toll-like receptor 2 protein complex (GO:0035354)
